Organism: Rattus norvegicus
Source: Gene Ontology annotations
Aspect: molecular function
Evidence codes: IBA biological aspect of ancestor; IEA electronic annotation; ISO sequence orthology; NAS non-traceable author statement

Genes annotated directly (1):
- Col4a1 (collagen type IV alpha 1 chain): enables, IBA; IEA; ISO

Genes annotated directly: enables, IBA (24):
Col5a3 Col23a1 Col6a1 Col11a2 Col22a1 Col7a1 Col11a1 Emid1 Col1a2 Col3a1 Col4a2 Scara3 Col18a1 Col15a1 Col5a1 Col27a1 Col9a3 Col9a2 Col28a1 Col2a1 Col12a1 Col10a1 Col8a1 Col1a1

Complexes and other annotated entities (1):
- Collagen type IX trimer: enables, NAS PMID:27897211

GO term: extracellular matrix structural constituent conferring tensile strength
A constituent of the extracellular matrix that enables the matrix to resist longitudinal stress.
Identifier: GO:0030020
Parent terms: is a extracellular matrix structural constituent
